Disease: Pili canaliculi
Species: Homo sapiens
Database: DisGeNET, all sources
UMLS: C1860608
Class: Finding

Score 0.1 to 0.3 (6):
- SKIC2 (SKI2 subunit of superkiller complex)
- TGM3 (transglutaminase 3)
- TCHH (trichohyalin)
- GAN (gigaxonin)
- TP63 (tumor protein p63)
- PADI3 (peptidyl arginine deiminase 3)
